# SNU-308

Organism: Homo sapiens
Source: Enrichr library DepMap CRISPR GeneDependency CellLines 2023
Set type: genes whose CRISPR knockout reduces the fitness of a cancer cell line
Resource: https://depmap.org/

Genes (312):
ABCA4 ADNP ADRM1 AGAP2 AIFM1 AJM1 ALDOC AMFR ARHGEF5 ARL4D ARPP19 ASCC3 ATP23 ATP5MC1 ATP5MG ATXN10 B3GAT3 BAP1 BARHL2 BBLN BIRC6 BOLA3 BRI3 BRK1 BTAF1
C18ORF21 C6orf136 C6orf89 CA5A CABIN1 CACNB3 CAMLG CARM1 CCDC124 CDK6 CEP131 CHAC1 CIAO2A CIMAP3 CIRSR CIT CLEC18B CNN2 CNOT2 CNOT7 COA5 COG2 COG4 COG7 COIL
COMMD8 COX6C CPAMD8 CRAMP1 CSTF2 CTDNEP1 CWC25 CXCL2 CYB5B CYP4F11 DDA1 DDN DIDO1 DLG5 DMRTC2 DPY30 E2F1 E2F3 EDC4 EEFSEC EFR3A EIF3L EIF4H EPC1 EPC2
EPOP ERBB2 ERBB3 ESRRA EXT1 EXT2 EXTL3 FAM120A FBXL12 FIS1 FOXA1 FOXO3 GAB1 GAGE12H GET1 GFOD2 GOLGA2 GOLGA6L6 GOT2 GRHL2 GUCA2A H1-2 H3C4 H4C7 HAP1
HAPLN2 HK2 HNRNPA2B1 HNRNPR HOXD13 HSF1 HSP90AA1 HSPA13 ICE2 ILK INHBE IRF2BPL ISYNA1 ITGA3 ITGB1 ITGB5 KAT2A KCNA10 KCNJ9 KCTD10 KDM5C KIAA1143 KIAA2013 KIF14 KIFBP
KLF5 KRTAP4-3 LAGE3 LENG1 LENG8 LGALS9 LGALS9B LLPH LRRC37A3 LRRC37B LRRC39 LSM14A LST1 MAEA MARCHF9 MARK2 MBTPS2 MED10 MED15 MED19 MED24 MED7 METTL15 METTL17 MIX23
MKRN1 MRPL48 MRPS30 MSI2 MT1G MYBL2 MYBPHL MYG1 MYH11 NAA35 NASP NCKAP1 NCOA6 NDUFA2 NDUFA6 NDUFB8 NDUFS2 NFE2L2 NFKBIE NFYA NIPBL NME2 NPEPPS NUP58 NWD1
NXT1 OLFML3 OR1D5 OR4C46 OR4N2 OR6C6 OST4 OVGP1 PARL PC PCNT PCNX3 PDCL3 PDS5A PEX1 PGLYRP1 PHF12 PI4KB PIK3CA PNISR POLR3D POT1 PPARGC1B PRAMEF18 PROCA1
PRPF39 PSMG1 PSTK PTAR1 PTDSS1 PTK2 PXN PYURF RAB10 RAB1A RAB3A RAB6A RAB7A RABIF RAPGEF1 RAPGEFL1 RARG RASA4 RBM10 RBM12 RDM1 RELA RGP1 RHOF RNF40
RPRD1B RRP36 RSAD1 RSRC2 RXRA SACK1C SAMD4B SAP130 SCYL1 SEPHS2 SEPSECS SETDB1 SETDB2 SETX SHLD2 SINHCAF SLC25A5 SLC33A1 SLC35B2 SMARCA4 SNRNP48 SNRPA SNX27 SOS1 SPAG5
SPMAP1 SPSB1 SREBF1 SSBP3 SSR2 STX4 SUCLA2 SUCO SUPT20H SYNCRIP SYNPO2L TACC3 TADA2A TADA2B TADA3 TAF5L TAF6L TAPT1 TEAD3 TECR TFAP4 TGIF1 TIMM8A TLN1 TM2D2
TM2D3 TMSB10 TMT1A TNS3 TOX4 TP63 TSC22D2 TSFM UBAP2L UBE2H UBE2Z UBIAD1 UBR5 UNC119 UNC50 USF2 USP38 UVRAG VCL VMA21 VPS29 VPS52 VPS53 VPS54 VTI1B
WDR26 WWTR1 XYLT2 YAP1 YPEL1 ZC3H7A ZFC3H1 ZFP36L2 ZNF217 ZNF317 ZNF319 ZZZ3
